Relations of Homo sapiens SLC6A9 in MSigDB transcription factor motif sets, through Pathway Commons

SLC6A9 has its expression controlled by AR; CUX1; DBP; EN1; ESRRA; HNF1A; JUN; LEF1; MAZ; MYB; ONECUT1; OR5I1; PBX1; RUNX1; RUNX2; SMAD3; SOX9; TP53; ZEB1.